primary pigmented nodular adrenocortical disease 4
Mus musculus, Alliance of Genome Resources disease annotations

A primary pigmented nodular adrenocortical disease that has material basis in duplication on chromosome 19p13 that includes the PRKACA gene.

Identifier: DOID:0070549
Synonyms: adrenal Cushing syndrome, due to PPNAD4; chromosome 19p13 duplication syndrome; PPNAD4
Parent terms: is a autosomal dominant disease; is a primary pigmented nodular adrenocortical disease
Evidence codes: IEA electronic annotation

Associated genes (1):
- Prkaca (protein kinase, cAMP dependent, catalytic, alpha): implicated via orthology, IEA based on PRKACA (Hsa)
